Gene list: Reverse transcriptase domain
Species: Homo sapiens
Database: Enrichr library InterPro Domains 2019
Set type: genes whose proteins contain a domain or belong to a family
Resource: https://www.ebi.ac.uk/interpro/

Genes (11):
ERVK-10, ERVK-11, ERVK-18, ERVK-19, ERVK-25, ERVK-6, ERVK-7, ERVK-8, ERVK-9, HERVK_113, TERT
